# Growth Retardation, Developmental Delay, Coarse Facies, and Early Death

Organism: Homo sapiens
Source: Rat Genome Database disease ontology annotations
Evidence codes: EXP inferred from experiment; IAGP association of genotype and phenotype

Genes annotated directly (1):
- FTO (FTO alpha-ketoglutarate dependent dioxygenase): EXP from CTD; IAGP from ClinVar; IAGP from ClinVar PMID:19833892 | susceptibility, IAGP from OMIM

Identifier: DOID:9003081
Synonyms: GDFD; GROWTH RETARDATION, DEVELOPMENTAL DELAY, AND FACIAL DYSMORPHISM; LETHAL POLYMALFORMATIVE SYNDROME, BOISSEL TYPE
Parent terms: is a Failure to Thrive; is a Facies; is a Multiple Abnormalities; is a Dwarfism; is a Developmental Disabilities
